developmental and epileptic encephalopathy 17
Saccharomyces cerevisiae S288C, Alliance of Genome Resources disease annotations

A developmental and epileptic encephalopathy characterized by onset in the first weeks or months of life of intractable seizures and very poor psychomotor development that has material basis in heterozygous mutation in the GNAO1 gene on chromosome 16q13.

Identifier: DOID:0080450
Synonyms: DEE17; early infantile epileptic encephalopathy 17; EIEE17
Parent terms: is a early infantile epileptic encephalopathy; is a autosomal dominant disease; is a developmental and epileptic encephalopathy
Evidence codes: IEA electronic annotation

Associated genes (2):
- GPA1 (guanine nucleotide-binding protein subunit alpha): implicated via orthology, IEA based on GNAO1 (Hsa), Gnao1 (Mmu), Gαo (Dme), goa-1 (Cel)
- GPA2 (guanine nucleotide-binding protein subunit alpha): implicated via orthology, IEA based on Gαo (Dme)
